GO term: calcium-dependent protein serine/threonine kinase activity
Species: Arabidopsis thaliana
Database: Gene Ontology annotations
Description: Calcium-dependent catalysis of the reactions: ATP + a protein serine = ADP + protein serine phosphate; and ATP + a protein threonine = ADP + protein threonine phosphate.
Identifier: GO:0009931
Parent terms: is a protein serine/threonine kinase activity
Child terms with annotated genes: calcium,diacylglycerol-dependent serine/threonine kinase activity (1)
Aspect: molecular function
Evidence codes: IBA biological aspect of ancestor; IDA direct assay; ISS sequence or structural similarity

Genes annotated directly (3):
- OST1 (Protein kinase superfamily protein): enables, ISS PMID:12468729
- CPK1 (calcium dependent protein kinase 1): enables, IDA PMID:10823962; IBA
- CPK6 (Calcium-dependent protein kinase family protein): enables, IDA PMID:23766366; IBA

Genes annotated directly: enables, IBA (44):
AT1G49580 AT3G19100 AT3G49370 AT3G56760 AT5G24430 CDPK1 CDPK19 CDPK2 CDPK6 CDPK9 CPK13 CPK14 CPK15 CPK16 CPK17 CPK18 CPK19 CPK2 CPK20 CPK21 CPK22 CPK23 CPK24 CPK25 CPK26
CPK27 CPK28 CPK29 CPK30 CPK31 CPK32 CPK33 CPK34 CPK4 CPK5 CPK7 CPK9 CRK CRK1 CRK3 PEPKR1 PEPKR2 PPCK1 PPCK2
